GO term: migration in host
Species: Candida tropicalis MYA-3404
Database: Gene Ontology annotations
Description: The directional movement of an organism from one place to another within its host organism. The host is defined as the larger of the organisms involved in a symbiotic interaction.
Identifier: GO:0044001
Synonyms: migration within host
Parent terms: is a biological process involved in interaction with host
Child terms with annotated genes: symbiont-mediated migration across host tissue barrier (1)
Aspect: biological process
Evidence codes: IEA electronic annotation

Genes annotated directly (1):
- CTRG_02894 (lysophospholipase 2 precursor): acts upstream of or within, IEA

Further genes annotated to more specific terms (1):
- CTRG_02113 (pepsin-like aspartic protease)
